Organism: Homo sapiens
Source: Harmonizome dataset COSMIC Cell Line Gene CNV Profiles
Set type: cell line
Association: gene-cell line associations by copy number variation of gene across cell lines
Measurement: copy number variation by microarray

High copy number (222):
PCYOX1L, HTR4, ABLIM3, ADRB2, SH3TC2, GRPEL2, AFAP1L1, FBXO38, DRGX, PRF1, PHLDA3, TIMM23, STX2, KIF21B, FAM153CP, NODAL, WASHC2A, CACNA1S, NPFFR1, HKDC1, TMEM9, LAD1, OGDHL, NEUROG3, TBATA,
VPS26A, PALD1, IGFN1, AIFM2, EIF4EBP2, ASCL5, TNNT2, PKP1, FAM241B, TNNI1, SAR1A, CHAT, ERCC6-PGBD3, PARG, TYSND1, ADGRD1, C10orf53, PGBD3, PROP1, ADAMTS14, LOC728554, KIFBP, MACROH2A2, SUPV3L1, PPA1,
TSPAN15, COL13A1, RAN, AGAP6, TACR2, SRGN, TIMM23B, HK1, SLC18A3, LRRC20, ATOH7, NR5A2, ASAH2, INAVA, RUFY2, HNRNPH3, LRRTM3, METTL13, PBLD, ERCC6, CAMSAP2, GPR25, SLC25A16, HERC4, SIRT1,
DNA2, MYPN, MBL2, C10orf71, DNAJC12, A1CF, ASAH2B, PPP3CB, USP54, SYNPO2L, PRRC2C, VAMP4, MSS51, MIR3120, MYOZ1, DNM3OS, DNM3, MYOC, SEC24C, AGAP5, DNAJC9, PRKG1-AS1, ZNF248, POFUT4, ZSWIM8,
CHCHD1, OIT3, NUDT13, MCU, CUL2, GJD4, MRPS16, ZNF33BP1, BMS1P4, DKK1, PLA2G12B, ANKRD30A, FAM149B1, MTRNR2L7, FZD8, NDST2, GLUD1P3, DNAJC9-AS1, ECD, JMJD1C-AS1, NRP1, P4HA1, CREM, CCNY, JMJD1C,
MIR1296, CDK1, CABCOCO1, ARID5B, RTKN2, NRBF2, MIR548AV, RHOBTB1, TMEM26, LOC642361, LINC00838, KCNMA1, ANK3, ZNF365, EGR2, ZMIZ1-AS1, ADO, TMEM254-AS1, ZMIZ1, LINC00856, PPIF, EIF5AL1, DLG5-AS1, DLG5, TMEM254,
LINC00595, LOC100288974, SFTPD, MBL1P, LINC00857, ANXA11, PLAC9, POLR3A, RPS24, FAM135B, ADCY8, LRATD2, ARRDC3, ARRDC3-AS1, SGPL1, PCBD1, DARS2, CTNNA3, LOC730159, LOC100506023, CENPL, KLHL20, ANKRD45, SLC9C2, TNFSF18,
PRDX6, TNFSF4, FASLG, SGMS1, SUCO, ANXA7, ANXA2P3, SNORA11, MIR605, PRKG1, CSTF2T, VCL, AP3M1, CFAP70, PLAU, C10orf55, CAMK2G, REEP3, ADK, ZNF503-AS2, LRMDA, ZWINT, ZNF503-AS1, ZNF503, KAT6B,
VDAC2, DUSP13B, SAMD8, COMTD1, DUSP29, PARD3, ZCCHC24, TMTC1, ERGIC2, OVCH1, OVCH1-AS1, FAR2, PTHLH, TG, IGHG1, IGHE, IGHD, ADAM6, FAM30A, LINC00226, MIR1204, PVT1

Low copy number (220):
SREK1, SHCBP1L, MIER2, RALGPS2, QSOX1, TRIM23, MIR4424, TEX35, SMG7, ACBD6, ERBIN, TRAPPC13, RGSL1, LOC284648, RGS16, APOBEC4, DHX9, MR1, TOR3A, XPR1, ANGPTL1, SMG7-AS1, PPWD1, TDRD5, LINC00272,
SGTB, LAMC2, STX6, NMNAT2, IER5, MIR3121, CENPK, NPL, RNASEL, MAST4, LOC100303749, ZNF648, NCF2, CEP350, ABL2, TOR1AIP1, GLUL, ARPC5, TOR1AIP2, SOAT1, PLPP2, FLJ23867, KIAA1614, NPHS2, LAMC1,
LINC01699, NLN, C1orf220, FAM163A, RGS8, LHX4, TEDDM1, FAM20B, AXDND1, CACNA1E, LIPF, LIPK, OR4F17, LIPJ, PIK3R1, LRRTM2, SIL1, CTNNA1, RNLS, PTEN, CDH18, DYDC2, DYDC1, MAT1A, TSPAN14,
BEND3P3, SH2D4B, SFTPA2, PRXL2A, CFH, CFHR2, ASPM, RYR2, IRF2BP2, F13B, CFHR5, LINC00184, MIR4735, ARID4B, ZBTB41, PRRX1, CRB1, KIF5B, ACTN2, GPR137B, MTR, EPC1, ZEB1-AS1, MIR1537, B3GALNT2,
MT1HL1, TARBP1, TBCE, GNG4, RBM34, MIR4753, ARHGAP12, GGPS1, HEATR1, ZEB1, TOMM20, NID1, SNORA14B, LGALS8, LYST, ERO1B, DENND1B, SNORD77, FIRRM, MIR3119-1, MIR3119-2, MIR181B1, NTMT2, SCYL3, KAT2A,
HSPB9, LGALS8-AS1, KIFAP3, EDARADD, MIR181A1, COA6, MIR181A1HG, DHX58, ATP6V0A1, PTPRC, NEK7, C1orf53, VRK2, MIR5010, KCNH4, GHDC, HCRT, RAB5C, STAT5A, STAT5B, FANCL, LHX9, STAT3, CAVIN1, SNORD81,
KCNT2, SFTPA1, PICALM, LOC100130331, ZP4, EED, SNORD78, RGS21, RGS18, TMEM145, MEGF8, PLA2G4A, PRR19, PAFAH1B3, B3GALT2, RNU6-72P, NIBAN1, SNORD79, MRPS14, RNF2, PRG4, PTGS2, ODR4, ZBTB37, TRMT1L,
SNORD47, GAS5-AS1, SNORD44, RGS1, RGS2, PDC, SNORD76, MIR548F1, OCLM, RO60, GLRX2, TPR, SERPINC1, CACYBP, HMCN1, GPR52, IVNS1ABP, RC3H1, MIR1278, SWT1, RGS13, SNORD80, GAS5, C1orf21, COLGALT2,
ATP6V1G3, RASAL2-AS1, TSEN15, ADAMTS6, RGL1, EDEM3, CFHR4, CCDC81, HIKESHI, ME3, SNORD75, CDC73, UCHL5, RASAL2, RABGAP1L, SNORD74, CFHR1, CFHR3, FFAR3, ALG1L2

Gene set: PC-3
